# Itga9

Organism: Mus musculus
Source: miEAA, miRTarBase mature

microRNAs (16):
- mmu-miR-129-5p
- mmu-miR-1892
- mmu-miR-1954
- mmu-miR-320-3p
- mmu-miR-466d-5p
- mmu-miR-466h-5p
- mmu-miR-466i-5p
- mmu-miR-466j
- mmu-miR-466k
- mmu-miR-466l-5p
- mmu-miR-466m-5p
- mmu-miR-466n-5p
- mmu-miR-5120
- mmu-miR-666-3p
- mmu-miR-669m-5p
- mmu-miR-802-5p
